Organism: Homo sapiens
Source: SignatureDB (Staudt laboratory)

Genes (151):
ABTB1, ACAP2, ADAM8, ADD3, ADPGK, AHNAK, AKAP17A, AKNA, AOAH, ARHGAP25, ARHGAP27, ARHGAP9, ARL4C, ARL6IP5, ARPC4, ATP6V0E1, B2M, B3GALT4, BCAP31, BICD2, BIN1, BIN2, BTG1, RAB5IF, C2orf68, CALM1, CAP1, CASP4, CCDC88B, CD44, CD52, ADGRE5, CHKB, CLEC2B, CMTM7, CERT1, CSGALNACT1, CTDSP1, CTSO, CYBA, CYTH4, DAZAP2, DHRS7, DOCK11, DOK2, DPEP2, ELK3, EMBP1, EMP3, EVI2B, RIPOR2, FGD3, FLI1, FLNA, FXYD5, GIT2, GLG1, GMFG, GMIP, GNPTG, GPSM3, GSDMD, H3-3B, HCLS1, HLA-E, HLA-F, HLA-G, ARHGAP45, ICAM3, IFFO1, IFNAR2, IKBKB, IL10RA, IQGAP1, JUN, RUBCN, KLF2, KLF6, LAIR1, LAPTM5, LOC728855, MAX, MPPE1, MVP, MYADM, MYCBP2, MYL12A, NAAA, NAGPA, NCOA1, NR4A2, NXF1, PDE4B, PDLIM2, PECAM1, PLCB2, PNRC1, PPM1M, PREX1, PRKCB, PRNP, PSTPIP1, PTPN6, PTPRC, RAC2, RAP1GAP2, RASSF5, RIPK3, SAMHD1, SELL, SELPLG, SETX, SH3BP2, SH3BP5, SH3GLB1, SLA, SNAP23, SP110, SSR2, STAT6, SYTL1, TAPBPL, TCIRG1, TECPR1, TGFBR2, TGOLN2, TLE4, TMBIM6, TMEM71, TMEM87A, TMSB10, TNFAIP8, TNFSF10, TOR1AIP1, TPK1, TRADD, TRIM38, TSC22D3, TTC14, TRAPPC12, TXNIP, UBC, UBL3, USP4, VAMP5, VAV1, VPS13C, WAS, YWHAB, ZBTB38, ZNF688

Gene set: QUIESCENCE HEME CLUSTER1
